# AT3G10113 (part 4 of 6)

Organism: Arabidopsis thaliana
Source: AGRIS AtRegNet

DAP-seq targets, PMID 27203113, continued:
AT4G07320, AT4G07324, AT4G07330, AT4G07332, AT4G07336, AT4G07340, AT4G07415, AT4G07425, AT4G07450, AT4G07454, AT4G07460, AT4G07496, AT4G07507, AT4G07540, AT4G07583, AT4G07662, AT4G07664, AT4G07675, AT4G07713, AT4G07720, AT4G07744, AT4G07747, AT4G07770, AT4G07780, AT4G07786,
AT4G07790, AT4G07800, AT4G07803, AT4G07806, AT4G07812, AT4G07820, AT4G07825, AT4G07850, AT4G07862, AT4G07869, AT4G07915, AT4G07920, AT4G07940, AT4G07943, AT4G07944, AT4G07945, AT4G07946, AT4G07950, AT4G07990, AT4G08020, AT4G08022, AT4G08025, AT4G08028, AT4G08032, AT4G08033,
AT4G08034, AT4G08035, AT4G08038, AT4G08039, AT4G08050, AT4G08053, AT4G08056, AT4G08076, AT4G08094, AT4G08110, AT4G08134, AT4G08135, AT4G08136, AT4G08145, AT4G08151, AT4G08160, AT4G08170, AT4G08190, AT4G08200, AT4G08220, AT4G08230, AT4G08240, AT4G08262, AT4G08263, AT4G08267,
AT4G08275, AT4G08310, AT4G08330, AT4G08333, AT4G08336, AT4G08340, AT4G08345, AT4G08347, AT4G08351, AT4G08360, AT4G08370, AT4G08375, AT4G08380, AT4G08400, AT4G08406, AT4G08410, AT4G08450, AT4G08460, AT4G08490, AT4G08520, AT4G08530, AT4G08540, AT4G08550, AT4G08555, AT4G08570,
AT4G08580, AT4G08602, AT4G08610, AT4G08630, AT4G08640, AT4G08660, AT4G08670, AT4G08680, AT4G08690, AT4G08691, AT4G08720, AT4G08730, AT4G08760, AT4G08780, AT4G08820, AT4G08850, AT4G08860, AT4G08867, AT4G08869, AT4G08871, AT4G08872, AT4G08873, AT4G08874, AT4G08875, AT4G08876,
AT4G08895, AT4G08910, AT4G08945, AT4G08953, AT4G08956, AT4G08960, AT4G08970, AT4G08990, AT4G08991, AT4G08995, AT4G09012, AT4G09040, AT4G09070, AT4G09090, AT4G09100, AT4G09150, AT4G09170, AT4G09190, AT4G09290, AT4G09300, AT4G09340, AT4G09360, AT4G09420, AT4G09462, AT4G09470,
AT4G09480, AT4G09500, AT4G09565, AT4G09587, AT4G09630, AT4G09640, AT4G09644, AT4G09647, AT4G09649, AT4G09670, AT4G09700, AT4G09710, AT4G09731, AT4G09760, AT4G09770, AT4G09780, AT4G09810, AT4G09850, AT4G09870, AT4G09875, AT4G09880, AT4G09890, AT4G09930, AT4G09950, AT4G09987,
AT4G10050, AT4G10080, AT4G10130, AT4G10150, AT4G10160, AT4G10190, AT4G10200, AT4G10201, AT4G10220, AT4G10230, AT4G10290, AT4G10300, AT4G10320, AT4G10360, AT4G10370, AT4G10390, AT4G10430, AT4G10480, AT4G10490, AT4G10500, AT4G10520, AT4G10530, AT4G10540, AT4G10550, AT4G10580,
AT4G10600, AT4G10613, AT4G10620, AT4G10680, AT4G10695, AT4G10700, AT4G10730, AT4G10780, AT4G10815, AT4G10820, AT4G10845, AT4G10860, AT4G10870, AT4G10890, AT4G10895, AT4G10910, AT4G11000, AT4G11020, AT4G11030, AT4G11040, AT4G11180, AT4G11190, AT4G11210, AT4G11216, AT4G11270,
AT4G11300, AT4G11310, AT4G11320, AT4G11340, AT4G11350, AT4G11375, AT4G11393, AT4G11400, AT4G11430, AT4G11440, AT4G11540, AT4G11570, AT4G11580, AT4G11590, AT4G11642, AT4G11655, AT4G11710, AT4G11770, AT4G11800, AT4G11810, AT4G11900, AT4G11911, AT4G11930, AT4G11945, AT4G11950,
AT4G11970, AT4G11985, AT4G11990, AT4G12010, AT4G12050, AT4G12060, AT4G12065, AT4G12070, AT4G12090, AT4G12100, AT4G12140, AT4G12170, AT4G12200, AT4G12220, AT4G12230, AT4G12240, AT4G12275, AT4G12290, AT4G12334, AT4G12360, AT4G12370, AT4G12382, AT4G12410, AT4G12426, AT4G12432,
AT4G12450, AT4G12490, AT4G12500, AT4G12510, AT4G12520, AT4G12540, AT4G12545, AT4G12580, AT4G12617, AT4G12680, AT4G12740, AT4G12750, AT4G12760, AT4G12810, AT4G12820, AT4G12830, AT4G12890, AT4G12900, AT4G12915, AT4G12930, AT4G12940, AT4G12950, AT4G12980, AT4G13000, AT4G13010,
AT4G13030, AT4G13040, AT4G13050, AT4G13060, AT4G13070, AT4G13100, AT4G13180, AT4G13215, AT4G13264, AT4G13265, AT4G13266, AT4G13270, AT4G13285, AT4G13330, AT4G13370, AT4G13400, AT4G13455, AT4G13490, AT4G13495, AT4G13500, AT4G13505, AT4G13550, AT4G13572, AT4G13580, AT4G13590,
AT4G13600, AT4G13611, AT4G13615, AT4G13620, AT4G13650, AT4G13680, AT4G13690, AT4G13710, AT4G13730, AT4G13760, AT4G13790, AT4G13840, AT4G13968, AT4G13970, AT4G13990, AT4G14020, AT4G14060, AT4G14103, AT4G14135, AT4G14160, AT4G14165, AT4G14200, AT4G14230, AT4G14250, AT4G14251,
AT4G14270, AT4G14290, AT4G14301, AT4G14305, AT4G14330, AT4G14350, AT4G14358, AT4G14368, AT4G14370, AT4G14380, AT4G14460, AT4G14470, AT4G14520, AT4G14548, AT4G14610, AT4G14615, AT4G14620, AT4G14622, AT4G14650, AT4G14695, AT4G14720, AT4G14730, AT4G14740, AT4G14743, AT4G14746,
AT4G14780, AT4G14820, AT4G14905, AT4G14920, AT4G14970, AT4G14980, AT4G15030, AT4G15040, AT4G15050, AT4G15053, AT4G15056, AT4G15060, AT4G15061, AT4G15075, AT4G15080, AT4G15150, AT4G15160, AT4G15165, AT4G15270, AT4G15390, AT4G15420, AT4G15460, AT4G15545, AT4G15563, AT4G15590,
AT4G15610, AT4G15630, AT4G15650, AT4G15660, AT4G15670, AT4G15680, AT4G15690, AT4G15700, AT4G15710, AT4G15715, AT4G15720, AT4G15730, AT4G15740, AT4G15755, AT4G15770, AT4G15820, AT4G15860, AT4G15890, AT4G15930, AT4G15970, AT4G15975, AT4G15990, AT4G16000, AT4G16008, AT4G16030,
AT4G16040, AT4G16045, AT4G16070, AT4G16080, AT4G16105, AT4G16140, AT4G16141, AT4G16146, AT4G16150, AT4G16162, AT4G16165, AT4G16180, AT4G16190, AT4G16195, AT4G16215, AT4G16220, AT4G16230, AT4G16235, AT4G16240, AT4G16330, AT4G16410, AT4G16442, AT4G16444, AT4G16490, AT4G16500,
AT4G16540, AT4G16550, AT4G16560, AT4G16563, AT4G16580, AT4G16610, AT4G16630, AT4G16660, AT4G16670, AT4G16680, AT4G16695, AT4G16710, AT4G16720, AT4G16748, AT4G16750, AT4G16765, AT4G16770, AT4G16790, AT4G16800, AT4G16810, AT4G16880, AT4G16892, AT4G16900, AT4G16920, AT4G16960,
AT4G17010, AT4G17020, AT4G17085, AT4G17098, AT4G17100, AT4G17140, AT4G17150, AT4G17210, AT4G17270, AT4G17280, AT4G17310, AT4G17360, AT4G17370, AT4G17420, AT4G17440, AT4G17470, AT4G17486, AT4G17505, AT4G17512, AT4G17560, AT4G17565, AT4G17585, AT4G17612, AT4G17616, AT4G17660,
AT4G17670, AT4G17680, AT4G17690, AT4G17700, AT4G17713, AT4G17718, AT4G17720, AT4G17765, AT4G17780, AT4G17800, AT4G17810, AT4G17830, AT4G17860, AT4G17900, AT4G17915, AT4G17930, AT4G18000, AT4G18030, AT4G18080, AT4G18205, AT4G18220, AT4G18250, AT4G18280, AT4G18282, AT4G18310,
AT4G18320, AT4G18335, AT4G18340, AT4G18375, AT4G18380, AT4G18420, AT4G18422, AT4G18425, AT4G18440, AT4G18465, AT4G18501, AT4G18520, AT4G18530, AT4G18540, AT4G18570, AT4G18596, AT4G18650, AT4G18660, AT4G18680, AT4G18690, AT4G18692, AT4G18720, AT4G18810, AT4G18820, AT4G18840,
AT4G18850, AT4G18870, AT4G18900, AT4G18940, AT4G18950, AT4G18970, AT4G18975, AT4G19045, AT4G19050, AT4G19110, AT4G19112, AT4G19150, AT4G19160, AT4G19180, AT4G19190, AT4G19200, AT4G19220, AT4G19239, AT4G19360, AT4G19370, AT4G19380, AT4G19390, AT4G19400, AT4G19410, AT4G19420,
AT4G19430, AT4G19450, AT4G19452, AT4G19480, AT4G19500, AT4G19510, AT4G19520, AT4G19530, AT4G19550, AT4G19580, AT4G19620, AT4G19645, AT4G19720, AT4G19730, AT4G19740, AT4G19750, AT4G19760, AT4G19770, AT4G19800, AT4G19820, AT4G19925, AT4G19930, AT4G19940, AT4G19950, AT4G19970,
AT4G19980, AT4G19985, AT4G20006, AT4G20040, AT4G20115, AT4G20150, AT4G20190, AT4G20200, AT4G20210, AT4G20220, AT4G20230, AT4G20250, AT4G20310, AT4G20320, AT4G20350, AT4G20365, AT4G20820, AT4G20830, AT4G20920, AT4G20930, AT4G20970, AT4G21105, AT4G21170, AT4G21192, AT4G21213,
AT4G21215, AT4G21216, AT4G21240, AT4G21250, AT4G21260, AT4G21300, AT4G21323, AT4G21363, AT4G21366, AT4G21420, AT4G21437, AT4G21445, AT4G21570, AT4G21620, AT4G21630, AT4G21640, AT4G21740, AT4G21880, AT4G21895, AT4G21903, AT4G21910, AT4G21920, AT4G21950, AT4G21970, AT4G22020,
AT4G22030, AT4G22050, AT4G22060, AT4G22065, AT4G22090, AT4G22110, AT4G22170, AT4G22190, AT4G22214, AT4G22217, AT4G22230, AT4G22235, AT4G22280, AT4G22290, AT4G22360, AT4G22400, AT4G22430, AT4G22440, AT4G22450, AT4G22470, AT4G22485, AT4G22517, AT4G22520, AT4G22545, AT4G22560,
AT4G22592, AT4G22610, AT4G22620, AT4G22630, AT4G22650, AT4G22730, AT4G22740, AT4G22760, AT4G22770, AT4G22785, AT4G22790, AT4G22820, AT4G22860, AT4G22870, AT4G22900, AT4G22940, AT4G22960, AT4G22980, AT4G22990, AT4G23000, AT4G23030, AT4G23040, AT4G23050, AT4G23080, AT4G23090,
AT4G23110, AT4G23120, AT4G23215, AT4G23340, AT4G23370, AT4G23432, AT4G23470, AT4G23500, AT4G23520, AT4G23530, AT4G23540, AT4G23590, AT4G23610, AT4G23680, AT4G23720, AT4G23730, AT4G23760, AT4G23820, AT4G23860, AT4G23870, AT4G23885, AT4G23930, AT4G23970, AT4G24015, AT4G24030,
AT4G24050, AT4G24060, AT4G24070, AT4G24110, AT4G24130, AT4G24140, AT4G24175, AT4G24200, AT4G24290, AT4G24320, AT4G24340, AT4G24350, AT4G24410, AT4G24420, AT4G24440, AT4G24480, AT4G24530, AT4G24600, AT4G24610, AT4G24644, AT4G24700, AT4G24710, AT4G24780, AT4G24820, AT4G24910,
AT4G24973, AT4G24975, AT4G24977, AT4G25070, AT4G25150, AT4G25170, AT4G25225, AT4G25235, AT4G25250, AT4G25280, AT4G25330, AT4G25370, AT4G25400, AT4G25410, AT4G25433, AT4G25550, AT4G25610, AT4G25620, AT4G25660, AT4G25790, AT4G25830, AT4G25835, AT4G25900, AT4G25980, AT4G26020,
AT4G26095, AT4G26130, AT4G26170, AT4G26190, AT4G26225, AT4G26230, AT4G26255, AT4G26280, AT4G26350, AT4G26375, AT4G26385, AT4G26400, AT4G26410, AT4G26480, AT4G26485, AT4G26542, AT4G26550, AT4G26620, AT4G26630, AT4G26650, AT4G26660, AT4G26670, AT4G26810, AT4G26910, AT4G26920,
AT4G26940, AT4G26950, AT4G26990, AT4G27020, AT4G27052, AT4G27090, AT4G27130, AT4G27250, AT4G27270, AT4G27360, AT4G27435, AT4G27560, AT4G27610, AT4G27620, AT4G27652, AT4G27654, AT4G27657, AT4G27700, AT4G27720, AT4G27740, AT4G27745, AT4G27790, AT4G27810, AT4G27850, AT4G27885,
AT4G28010, AT4G28020, AT4G28080, AT4G28088, AT4G28140, AT4G28180, AT4G28181, AT4G28240, AT4G28310, AT4G28350, AT4G28397, AT4G28400, AT4G28420, AT4G28450, AT4G28550, AT4G28650, AT4G28703, AT4G28770, AT4G28775, AT4G28790, AT4G28815, AT4G28840, AT4G28890, AT4G28920, AT4G28930,
AT4G28940, AT4G29050, AT4G29070, AT4G29100, AT4G29110, AT4G29120, AT4G29200, AT4G29240, AT4G29250, AT4G29310, AT4G29370, AT4G29390, AT4G29410, AT4G29440, AT4G29450, AT4G29548, AT4G29570, AT4G29590, AT4G29610, AT4G29630, AT4G29650, AT4G29654, AT4G29680, AT4G29700, AT4G29710,
AT4G29735, AT4G29760, AT4G29780, AT4G29870, AT4G29890, AT4G29905, AT4G29920, AT4G29930, AT4G29950, AT4G29980, AT4G29990, AT4G30020, AT4G30030, AT4G30040, AT4G30050, AT4G30072, AT4G30090, AT4G30150, AT4G30170, AT4G30230, AT4G30350, AT4G30370, AT4G30380, AT4G30390, AT4G30400,
AT4G30410, AT4G30500, AT4G30540, AT4G30650, AT4G30660, AT4G30670, AT4G30690, AT4G30760, AT4G30790, AT4G30800, AT4G30830, AT4G30970, AT4G30990, AT4G31040, AT4G31100, AT4G31130, AT4G31170, AT4G31180, AT4G31230, AT4G31240, AT4G31250, AT4G31270, AT4G31290, AT4G31320, AT4G31330,
AT4G31340, AT4G31350, AT4G31410, AT4G31470, AT4G31620, AT4G31630, AT4G31650, AT4G31680, AT4G31690, AT4G31740, AT4G31760, AT4G31790, AT4G31810, AT4G31830, AT4G31875, AT4G31880, AT4G31895, AT4G32000, AT4G32020, AT4G32060, AT4G32080, AT4G32105, AT4G32110, AT4G32130, AT4G32160,
AT4G32230, AT4G32240, AT4G32272, AT4G32285, AT4G32290, AT4G32295, AT4G32330, AT4G32340, AT4G32370, AT4G32375, AT4G32378, AT4G32380, AT4G32460, AT4G32470, AT4G32475, AT4G32600, AT4G32630, AT4G32640, AT4G32700, AT4G32750, AT4G32765, AT4G32790, AT4G32800, AT4G32820, AT4G32860,
AT4G32870, AT4G32915, AT4G32920, AT4G32924, AT4G32960, AT4G32990, AT4G33040, AT4G33060, AT4G33070, AT4G33080, AT4G33180, AT4G33310, AT4G33380, AT4G33467, AT4G33480, AT4G33490, AT4G33500, AT4G33550, AT4G33620, AT4G33625, AT4G33660, AT4G33670, AT4G33710, AT4G33730, AT4G33740,
AT4G33760, AT4G33780, AT4G33800, AT4G33810, AT4G33820, AT4G33830, AT4G33860, AT4G33870, AT4G33890, AT4G33920, AT4G33940, AT4G33945, AT4G33960, AT4G33980, AT4G33985, AT4G34065, AT4G34103, AT4G34150, AT4G34170, AT4G34180, AT4G34220, AT4G34270, AT4G34272, AT4G34320, AT4G34330,
AT4G34400, AT4G34415, AT4G34420, AT4G34550, AT4G34555, AT4G34560, AT4G34588, AT4G34730, AT4G34750, AT4G34760, AT4G34780, AT4G34810, AT4G34910, AT4G34920, AT4G34950, AT4G34960, AT4G35070, AT4G35080, AT4G35110, AT4G35120, AT4G35150, AT4G35160, AT4G35170, AT4G35240, AT4G35270,
AT4G35295, AT4G35380, AT4G35410, AT4G35430, AT4G35510, AT4G35610, AT4G35655, AT4G35690, AT4G35720, AT4G35725, AT4G35750, AT4G35785, AT4G35820, AT4G35837, AT4G35910, AT4G36000, AT4G36080, AT4G36130, AT4G36170, AT4G36190, AT4G36245, AT4G36268, AT4G36270, AT4G36370, AT4G36430,
AT4G36460, AT4G36470, AT4G36500, AT4G36510, AT4G36515, AT4G36530, AT4G36550, AT4G36560, AT4G36580, AT4G36590, AT4G36610, AT4G36640, AT4G36700, AT4G36770, AT4G36790, AT4G36791, AT4G36820, AT4G36850, AT4G36860, AT4G36925, AT4G36945, AT4G36960, AT4G36970, AT4G37022, AT4G37030,
AT4G37080, AT4G37095, AT4G37110, AT4G37175, AT4G37180, AT4G37190, AT4G37220, AT4G37235, AT4G37240, AT4G37250, AT4G37290, AT4G37295, AT4G37380, AT4G37409, AT4G37420, AT4G37432, AT4G37440, AT4G37445, AT4G37520, AT4G37530, AT4G37550, AT4G37553, AT4G37570, AT4G37620, AT4G37660,
AT4G37685, AT4G37690, AT4G37700, AT4G37710, AT4G37810, AT4G37820, AT4G37830, AT4G37850, AT4G37860, AT4G37950, AT4G38010, AT4G38040, AT4G38052, AT4G38080, AT4G38090, AT4G38100, AT4G38200, AT4G38310, AT4G38370, AT4G38480, AT4G38520, AT4G38560, AT4G38660, AT4G38760, AT4G38780,
AT4G38820, AT4G38860, AT4G38890, AT4G38900, AT4G38930, AT4G39020, AT4G39050, AT4G39060, AT4G39130, AT4G39190, AT4G39240, AT4G39270, AT4G39280, AT4G39300, AT4G39360, AT4G39361, AT4G39380, AT4G39404, AT4G39420, AT4G39470, AT4G39520, AT4G39600, AT4G39610, AT4G39630, AT4G39700,
AT4G39760, AT4G39780, AT4G39790, AT4G39795, AT4G39810, AT4G39820, AT4G39840, AT4G39900, AT4G39925, AT4G39955, AT4G39960, AT4G39970, AT4G40000, AT4G40020, AT4G40040, AT4G40050, AT4G40065, AT4G40085, AT59, AT5G01010, AT5G01030, AT5G01050, AT5G01110, AT5G01140, AT5G01160,
AT5G01170, AT5G01175, AT5G01200, AT5G01210, AT5G01215, AT5G01230, AT5G01250, AT5G01280, AT5G01335, AT5G01365, AT5G01380, AT5G01460, AT5G01470, AT5G01610, AT5G01660, AT5G01740, AT5G01750, AT5G01760, AT5G01790, AT5G01850, AT5G01860, AT5G01880, AT5G01910, AT5G01940, AT5G01990,
AT5G02000, AT5G02021, AT5G02080, AT5G02090, AT5G02210, AT5G02220, AT5G02230, AT5G02240, AT5G02340, AT5G02420, AT5G02430, AT5G02435, AT5G02450, AT5G02460, AT5G02530, AT5G02550, AT5G02580, AT5G02640, AT5G02660, AT5G02680, AT5G02690, AT5G02710, AT5G02860, AT5G02890, AT5G02930,
AT5G02940, AT5G02950, AT5G02980, AT5G03000, AT5G03020, AT5G03030, AT5G03100, AT5G03110, AT5G03140, AT5G03180, AT5G03204, AT5G03220, AT5G03230, AT5G03330, AT5G03350, AT5G03370, AT5G03380, AT5G03406, AT5G03430, AT5G03445, AT5G03450, AT5G03480, AT5G03500, AT5G03560, AT5G03580,
AT5G03590, AT5G03600, AT5G03610, AT5G03640, AT5G03660, AT5G03668, AT5G03700, AT5G03837, AT5G03858, AT5G03870, AT5G03880, AT5G03890, AT5G03920, AT5G03930, AT5G03970, AT5G03995, AT5G04020, AT5G04030, AT5G04045, AT5G04047, AT5G04050, AT5G04080, AT5G04090, AT5G04120, AT5G04160,
AT5G04170, AT5G04250, AT5G04310, AT5G04347, AT5G04420, AT5G04440, AT5G04460, AT5G04500, AT5G04550, AT5G04680, AT5G04700, AT5G04710, AT5G04730, AT5G04750, AT5G04760, AT5G04780, AT5G04810, AT5G04880, AT5G04920, AT5G05020, AT5G05025, AT5G05030, AT5G05040, AT5G05060, AT5G05090,
AT5G05130, AT5G05140, AT5G05180, AT5G05190, AT5G05200, AT5G05220, AT5G05250, AT5G05350, AT5G05370, AT5G05450, AT5G05570, AT5G05600, AT5G05657, AT5G05820, AT5G05830, AT5G05840, AT5G05890, AT5G05965, AT5G06020, AT5G06030, AT5G06110, AT5G06120, AT5G06125, AT5G06165, AT5G06210,
AT5G06220, AT5G06260, AT5G06265, AT5G06270, AT5G06330, AT5G06350, AT5G06380, AT5G06400, AT5G06480, AT5G06490, AT5G06550, AT5G06560, AT5G06570, AT5G06580, AT5G06610, AT5G06660, AT5G06670, AT5G06700, AT5G06740, AT5G06800, AT5G06970, AT5G07030, AT5G07040, AT5G07090, AT5G07135,
AT5G07160, AT5G07225, AT5G07310, AT5G07322, AT5G07410, AT5G07490, AT5G07570, AT5G07572, AT5G07580, AT5G07620, AT5G07630, AT5G07640, AT5G07670, AT5G07685, AT5G07710, AT5G07760, AT5G07770, AT5G07790, AT5G07800, AT5G07940, AT5G07970, AT5G07980, AT5G08010, AT5G08060, AT5G08139,
AT5G08180, AT5G08230, AT5G08240, AT5G08360, AT5G08390, AT5G08420, AT5G08440, AT5G08450, AT5G08480, AT5G08505, AT5G08510, AT5G08520, AT5G08650, AT5G08660, AT5G08690, AT5G08695, AT5G08760, AT5G08780, AT5G09225, AT5G09270, AT5G09310, AT5G09445, AT5G09450, AT5G09510, AT5G09580,
AT5G09620, AT5G09630, AT5G09710, AT5G09720, AT5G09780, AT5G09880, AT5G09910, AT5G09960, AT5G09975, AT5G10010, AT5G10020, AT5G10040, AT5G10080, AT5G10130, AT5G10150, AT5G10190, AT5G10210, AT5G10235, AT5G10278, AT5G10320, AT5G10410, AT5G10455, AT5G10460, AT5G10504, AT5G10580,
AT5G10625, AT5G10630, AT5G10650, AT5G10695, AT5G10750, AT5G10760, AT5G10780, AT5G10800, AT5G10850, AT5G10950, AT5G10990, AT5G11070, AT5G11080, AT5G11090, AT5G11130, AT5G11220, AT5G11225, AT5G11230, AT5G11240, AT5G11310, AT5G11325, AT5G11400, AT5G11420, AT5G11425, AT5G11460,
AT5G11560, AT5G11570, AT5G11580, AT5G11600, AT5G11610, AT5G11640, AT5G11660, AT5G11680, AT5G11700, AT5G11750, AT5G11770, AT5G11780, AT5G11830, AT5G11840, AT5G11850, AT5G11910, AT5G11930, AT5G11940, AT5G11960, AT5G12010, AT5G12060, AT5G12070, AT5G12085, AT5G12150, AT5G12190,
AT5G12260, AT5G12270, AT5G12280, AT5G12300, AT5G12323, AT5G12340, AT5G12350, AT5G12360, AT5G12400, AT5G12410, AT5G12420, AT5G12850, AT5G12900, AT5G12920, AT5G12940, AT5G12950, AT5G12960, AT5G12970, AT5G13030, AT5G13070, AT5G13100, AT5G13130, AT5G13210, AT5G13225, AT5G13240,
AT5G13250, AT5G13310, AT5G13340, AT5G13500, AT5G13548, AT5G13560, AT5G13590, AT5G13600, AT5G13830, AT5G13880, AT5G13940, AT5G13950, AT5G13970, AT5G13980, AT5G14030, AT5G14080, AT5G14090, AT5G14105, AT5G14110, AT5G14130, AT5G14150, AT5G14230, AT5G14280, AT5G14360, AT5G14370,
AT5G14390, AT5G14480, AT5G14495, AT5G14550, AT5G14602, AT5G14680, AT5G14690, AT5G14700, AT5G14730, AT5G14790, AT5G14840, AT5G14850, AT5G14880, AT5G14920, AT5G14940, AT5G14970, AT5G15000, AT5G15008, AT5G15030, AT5G15040, AT5G15050, AT5G15060, AT5G15070, AT5G15080, AT5G15110,
AT5G15120, AT5G15140, AT5G15190, AT5G15200, AT5G15220, AT5G15240, AT5G15254, AT5G15320, AT5G15400, AT5G15520, AT5G15570, AT5G15640, AT5G15680, AT5G15700, AT5G15710, AT5G15725, AT5G15740, AT5G15750, AT5G15780, AT5G15810, AT5G15980, AT5G15990, AT5G16030, AT5G16070, AT5G16090,
AT5G16100, AT5G16110, AT5G16210, AT5G16230, AT5G16280, AT5G16300, AT5G16340, AT5G16360, AT5G16380, AT5G16430, AT5G16453, AT5G16470, AT5G16486, AT5G16500, AT5G16567, AT5G16610, AT5G16640, AT5G16680, AT5G16700, AT5G16730, AT5G16740, AT5G16810, AT5G16890, AT5G16920, AT5G17000,
AT5G17080, AT5G17090, AT5G17110, AT5G17160, AT5G17190, AT5G17233, AT5G17250, AT5G17270, AT5G17280, AT5G17340, AT5G17350, AT5G17370, AT5G17410, AT5G17460, AT5G17470, AT5G17500, AT5G17530, AT5G17630, AT5G17650, AT5G17700, AT5G17720, AT5G17725, AT5G17730, AT5G17760, AT5G17795,
AT5G17820, AT5G17840, AT5G17930, AT5G18015, AT5G18037, AT5G18130, AT5G18160, AT5G18220, AT5G18250, AT5G18260, AT5G18310, AT5G18340, AT5G18350, AT5G18420, AT5G18450, AT5G18470, AT5G18490, AT5G18500, AT5G18510, AT5G18525, AT5G18540, AT5G18550, AT5G18600, AT5G18610, AT5G18640,
AT5G18650, AT5G18720, AT5G18750, AT5G18755, AT5G18780, AT5G18800, AT5G18840, AT5G18850, AT5G18900, AT5G18910, AT5G18940, AT5G18970, AT5G18990, AT5G19015, AT5G19025, AT5G19030, AT5G19050, AT5G19090, AT5G19095, AT5G19100, AT5G19110, AT5G19130, AT5G19165, AT5G19170, AT5G19172,
AT5G19175, AT5G19190, AT5G19221, AT5G19250, AT5G19340, AT5G19370, AT5G19480, AT5G19490, AT5G19630, AT5G19680, AT5G19720, AT5G19730, AT5G19750, AT5G19800, AT5G19810, AT5G19860, AT5G19870, AT5G19880, AT5G19890, AT5G19920, AT5G19950, AT5G20000, AT5G20030, AT5G20045, AT5G20050,
AT5G20060, AT5G20110, AT5G20120, AT5G20170, AT5G20190, AT5G20200, AT5G20310, AT5G20370, AT5G20460, AT5G20500, AT5G20670, AT5G20700, AT5G20760, AT5G20780, AT5G20790, AT5G20800, AT5G20820, AT5G20840, AT5G20852, AT5G20858, AT5G20885, AT5G20950, AT5G20970, AT5G21030, AT5G21090,
AT5G21105, AT5G21110, AT5G21125, AT5G21130, AT5G21280, AT5G21378, AT5G21535, AT5G21910, AT5G21940, AT5G22040, AT5G22044, AT5G22080, AT5G22090, AT5G22100, AT5G22120, AT5G22140, AT5G22150, AT5G22160, AT5G22170, AT5G22200, AT5G22210, AT5G22270, AT5G22310, AT5G22315, AT5G22355,
AT5G22390, AT5G22430, AT5G22440, AT5G22470, AT5G22480, AT5G22490, AT5G22520, AT5G22555, AT5G22560, AT5G22580, AT5G22600, AT5G22670, AT5G22700, AT5G22730, AT5G22780, AT5G22792, AT5G22794, AT5G22810, AT5G22850, AT5G22860, AT5G22870, AT5G22890, AT5G22920, AT5G22930, AT5G22960,
AT5G22990, AT5G23027, AT5G23035, AT5G23100, AT5G23110, AT5G23160, AT5G23180, AT5G23212, AT5G23240, AT5G23350, AT5G23360, AT5G23370, AT5G23380, AT5G23390, AT5G23400, AT5G23405, AT5G23430, AT5G23460, AT5G23480, AT5G23490, AT5G23510, AT5G23550, AT5G23575, AT5G23640, AT5G23650,
AT5G23665, AT5G23700, AT5G23710, AT5G23750, AT5G23820, AT5G23830, AT5G23840, AT5G23850, AT5G23870, AT5G23890, AT5G23900, AT5G23950, AT5G23955, AT5G23970, AT5G24040, AT5G24050, AT5G24070, AT5G24080, AT5G24100, AT5G24155, AT5G24180, AT5G24190, AT5G24200, AT5G24205, AT5G24206,
AT5G24210, AT5G24220, AT5G24260, AT5G24318, AT5G24320, AT5G24350, AT5G24352, AT5G24355, AT5G24370, AT5G24390, AT5G24430, AT5G24450, AT5G24480, AT5G24570, AT5G24580, AT5G24610, AT5G24620, AT5G24640, AT5G24680, AT5G24690, AT5G24710, AT5G24735, AT5G24750, AT5G24790, AT5G24810,
AT5G24820, AT5G24879, AT5G24880, AT5G24890, AT5G24915, AT5G24970, AT5G24990, AT5G25000, AT5G25030, AT5G25040, AT5G25045, AT5G25100, AT5G25102, AT5G25170, AT5G25200, AT5G25205, AT5G25210, AT5G25270, AT5G25280, AT5G25290, AT5G25300, AT5G25305, AT5G25310, AT5G25360, AT5G25400,
AT5G25410, AT5G25415, AT5G25420, AT5G25425, AT5G25430, AT5G25450, AT5G25451, AT5G25490, AT5G25500, AT5G25560, AT5G25585, AT5G25590, AT5G25600, AT5G25615, AT5G25625, AT5G25770, AT5G25790, AT5G25800, AT5G25820, AT5G25840, AT5G25850, AT5G25920, AT5G25950, AT5G25955, AT5G25990,
AT5G26015, AT5G26020, AT5G26090, AT5G26130, AT5G26150, AT5G26160, AT5G26180, AT5G26220, AT5G26233, AT5G26250, AT5G26260, AT5G26262, AT5G26270, AT5G26280, AT5G26286, AT5G26290, AT5G26300, AT5G26320, AT5G26330, AT5G26345, AT5G26350, AT5G26360, AT5G26582, AT5G26600, AT5G26610,
AT5G26617, AT5G26620, AT5G26622, AT5G26630, AT5G26670, AT5G26673, AT5G26680, AT5G26700, AT5G26717, AT5G26730, AT5G26731, AT5G26749, AT5G26810, AT5G26830, AT5G26840, AT5G26850, AT5G26890, AT5G26912, AT5G26990, AT5G27010, AT5G27095, AT5G27160, AT5G27220, AT5G27230, AT5G27238,
AT5G27280, AT5G27330, AT5G27340, AT5G27345, AT5G27370, AT5G27400, AT5G27410, AT5G27480, AT5G27490, AT5G27495, AT5G27510, AT5G27530, AT5G27590, AT5G27606, AT5G27690, AT5G27700, AT5G27715, AT5G27730, AT5G27760, AT5G27771, AT5G27790, AT5G27800, AT5G27820, AT5G27845, AT5G27850,
AT5G27860, AT5G27880, AT5G27882, AT5G27885, AT5G27889, AT5G27895, AT5G27900, AT5G27920, AT5G27925, AT5G27930, AT5G27944, AT5G27947, AT5G27967, AT5G27970, AT5G27980, AT5G28000, AT5G28010, AT5G28053, AT5G28056, AT5G28060, AT5G28065, AT5G28070, AT5G28073, AT5G28076, AT5G28130,
AT5G28143, AT5G28180, AT5G28190, AT5G28200, AT5G28210, AT5G28220, AT5G28235, AT5G28237, AT5G28250, AT5G28253, AT5G28260, AT5G28263, AT5G28288, AT5G28295, AT5G28300, AT5G28310, AT5G28400, AT5G28463, AT5G28465, AT5G28468, AT5G28469, AT5G28470, AT5G28487, AT5G28491, AT5G28495,
AT5G28497, AT5G28515, AT5G28520, AT5G28523, AT5G28524, AT5G28535, AT5G28545, AT5G28550, AT5G28560, AT5G28570, AT5G28580, AT5G28600, AT5G28605, AT5G28615, AT5G28622, AT5G28635, AT5G28641, AT5G28642, AT5G28655, AT5G28662, AT5G28664, AT5G28671, AT5G28672, AT5G28690, AT5G28698,
AT5G28700, AT5G28710, AT5G28730, AT5G28740, AT5G28773, AT5G28820, AT5G28821, AT5G28823, AT5G28824, AT5G28830, AT5G28845, AT5G28850, AT5G28865, AT5G28880, AT5G28885, AT5G28886, AT5G28888, AT5G28892, AT5G28897, AT5G28910, AT5G28929, AT5G28935, AT5G28937, AT5G28940, AT5G28960,
AT5G28970, AT5G28996, AT5G29015, AT5G29020, AT5G29024, AT5G29029, AT5G29031, AT5G29090, AT5G29560, AT5G29602, AT5G29613, AT5G29624, AT5G29635, AT5G29646, AT5G29708, AT5G29762, AT5G29807, AT5G29890, AT5G30207, AT5G30420, AT5G30495, AT5G30520, AT5G30584, AT5G31092, AT5G31412,
AT5G31496, AT5G31685, AT5G31702, AT5G31719, AT5G31758, AT5G31804, AT5G31905, AT5G32070, AT5G32162, AT5G32345, AT5G32440, AT5G32460, AT5G32470, AT5G32471, AT5G32610, AT5G32613, AT5G32619, AT5G32621, AT5G32628, AT5G32630, AT5G32690, AT5G32702, AT5G32800, AT5G32925, AT5G32975,
AT5G33070, AT5G33075, AT5G33150, AT5G33175, AT5G33200, AT5G33220, AT5G33240, AT5G33250, AT5G33253, AT5G33260, AT5G33270, AT5G33280, AT5G33285, AT5G33300, AT5G33303, AT5G33350, AT5G33355, AT5G33370, AT5G33380, AT5G33382, AT5G33404, AT5G33405, AT5G33406, AT5G33410, AT5G33415,
AT5G33420, AT5G33421, AT5G33422, AT5G33428, AT5G33432, AT5G33436, AT5G33715, AT5G34431, AT5G34450, AT5G34560, AT5G34770, AT5G34780, AT5G34790, AT5G34830, AT5G34840, AT5G34841, AT5G34847, AT5G34849, AT5G34851, AT5G34852, AT5G34854, AT5G34858, AT5G34861, AT5G34869, AT5G34870,
AT5G34871, AT5G34905, AT5G34925, AT5G34945, AT5G35073, AT5G35076, AT5G35100, AT5G35110, AT5G35111, AT5G35118, AT5G35120, AT5G35140, AT5G35170, AT5G35180, AT5G35200, AT5G35205, AT5G35207, AT5G35240, AT5G35290, AT5G35320, AT5G35336, AT5G35340, AT5G35341, AT5G35344, AT5G35348,
AT5G35356, AT5G35400, AT5G35405, AT5G35413, AT5G35416, AT5G35420, AT5G35425, AT5G35430, AT5G35460, AT5G35470, AT5G35480, AT5G35495, AT5G35510, AT5G35526, AT5G35540, AT5G35555, AT5G35560, AT5G35570, AT5G35601, AT5G35605, AT5G35606, AT5G35607, AT5G35608, AT5G35610, AT5G35688
